Regulator: Trib3 (tribbles pseudokinase 3)
Species: Mus musculus
Database: RegNetwork

Targets (13):
Akt1, Atf4, Cop1, Map3k8, Med1, Ncoa3, Ncoa6, Pdpk1, Rxra, Smarcd3, Tbl1xr1, Tgs1, Them4
